Cell type: Muller cells, Muller glia
Species: Gallus gallus
Database: singleCellBase
Papers: Gene regulatory networks controlling vertebrate retinal regeneration
Tissue: Muller glia

Markers, PMID 33004674 (10):
- ABCA8 (ATP binding cassette subfamily A member 8)
- ALDH1A1 (aldehyde dehydrogenase 1 family member A1)
- AQP4 (aquaporin 4)
- GLUL (glutamate-ammonia ligase)
- HES1 (hes family bHLH transcription factor 1)
- KCNJ10 (potassium inwardly-rectifying channel, subfamily J, member 10)
- NOTCH1 (notch 1)
- PRDX6 (peroxiredoxin 6)
- RLBP1 (retinaldehyde binding protein 1)
- VIM (vimentin)
